CDC37 (Homo sapiens): relations recorded in MSigDB transcription factor motif sets

CDC37 has its expression controlled by ELK1; ETS2; SP1.